Compound: floxuridine
Species: Homo sapiens
Database: Probes & Drugs

Targets (5):
- LMNA (lamin A/C): biochemical pActivity 8.35
- SKA: biochemical pActivity 6.16
- TGR: biochemical pActivity 4.45
- TMP1: inhibitor
- TYMS (thymidylate synthetase): inhibitor; biochemical pActivity 7.7; cellular pActivity 6.98; drug target
